Relations of Homo sapiens MMP13 in MSigDB transcription factor motif sets, through Pathway Commons

MMP13 has its expression controlled by CBFA2T2; CBFA2T3; FOXF2; FOXO1; IRF1; JUN; RREB1; RUNX1; RUNX2 [PMID 23389849].